Organism: Caenorhabditis elegans
Source: WormEnrichr library GO Biological Process AutoRIF
Set type: genes linked to the term through PubMed papers that mention both

Genes (195):
cdh-4, unc-43, bar-1, npr-1, mig-5, rpm-1, dex-1, wrm-1, ced-4, unc-115, him-4, eor-1, mab-9, gpn-1, mes-2, mes-6, mab-20, vab-3, nud-1, egl-1, dyf-7, sqv-5, cfz-2, mec-2, sqv-7,
mab-5, rde-4, sos-1, lon-2, unc-84, unc-73, eva-1, nlg-1, smp-1, daf-19, wsp-1, lin-39, unc-116, mig-2, egl-20, coel-1, tax-2, sem-5, cle-1, hse-5, ina-1, anc-1, sfrp-1, rib-2, ceh-36,
dgn-1, mnp-1, ham-1, daf-2, let-60, aha-1, unc-51, unc-31, catp-7, tln-1, lin-44, zag-1, hif-1, sem-4, unc-44, eat-4, lin-32, unc-104, mes-3, F46C5.9, daf-4, spat-3, tbb-2, egl-4, unc-4,
vglu-2, unc-6, vab-8, egl-15, rin-1, gcy-35, lin-11, unc-76, daf-12, mig-21, ced-9, fsn-1, sqv-1, unc-61, pat-3, ykt-6, unc-130, unc-33, src-1, rab-3, unc-34, snb-1, casy-1, ceh-43, mom-5,
max-1, vab-15, mig-10, wve-1, mec-3, egl-17, mig-15, ceh-10, ced-10, ced-3, dpy-23, gly-14, pat-2, cwn-1, daf-16, nfm-1, unc-53, gsa-1, ida-1, lin-3, tax-4, dpy-19, ham-3, pry-1, clr-1,
arx-2, mig-32, epi-1, erm-1, lin-12, unc-59, spon-1, glc-3, mig-13, slt-1, ceh-17, ceh-23, unc-37, catp-6, goa-1, hst-2, ceh-14, unc-39, ham-2, unc-5, egl-46, vab-1, max-2, unc-71, ptp-3,
sax-3, ric-8, skn-1, tba-1, nmy-2, gly-12, egl-19, rig-6, unc-30, enu-3.1, gly-13, let-23, vab-2, rab-5, egl-43, unc-40, efn-4, B0280.11, cwn-2, clh-1, gcy-32, lis-1, unc-86, unc-129, alr-1,
osm-5, unc-64, unc-2, lin-18, ahr-1, exp-1, eor-2, srb-13, sdn-1, mls-2, catp-5, ttx-3, aex-3, smp-2, ftt-2, pak-1, lmp-1, tbx-2, cam-1, egl-5

Gene list: neuron migration (GO:0001764)
